Organism: Danio rerio
Source: Gene Ontology annotations
Aspect: biological process
Evidence codes: IBA biological aspect of ancestor

Genes annotated directly (1):
- polr2i (RNA polymerase II subunit I): involved in, IBA

GO term: maintenance of transcriptional fidelity during transcription elongation by RNA polymerase II
Suppression of the occurrence of transcriptional errors, such as substitutions and/or insertions of nucleotides that do not correctly match the template base, during the process of transcription elongation from an RNA polymerase II promoter.
Identifier: GO:0001193
Synonyms: maintenance of transcriptional fidelity during DNA-dependent transcription elongation from RNA polymerase II promoter; maintenance of transcriptional fidelity during DNA-templated transcription elongation from RNA polymerase II promoter
Parent terms: is a maintenance of transcriptional fidelity during transcription elongation; part of transcription elongation by RNA polymerase II
